# GOBP_SCHWANN_CELL_DIFFERENTIATION

Organism: Homo sapiens
Source: MSigDB 2026.2.Hs, GO biological process

Schwann cell differentiation

Members (31):
- PLEC (plectin)
- PARD3 (par-3 family cell polarity regulator)
- ARHGEF10 (Rho guanine nucleotide exchange factor 10)
- LAMA2 (laminin subunit alpha 2)
- MAPK1 (mitogen-activated protein kinase 1)
- LGI4 (leucine rich repeat LGI family member 4)
- GPC1 (glypican 1)
- ERBB2 (erb-b2 receptor tyrosine kinase 2)
- CNTNAP1 (contactin associated protein 1)
- CDK1 (cyclin dependent kinase 1)
- MYOC (myocilin)
- ADGRG6 (adhesion G protein-coupled receptor G6)
- GRB2 (growth factor receptor bound protein 2)
- SOS1 (SOS Ras/Rac guanine nucleotide exchange factor 1)
- DICER1 (dicer 1, ribonuclease III)
- PALS1 (protein associated with LIN7 1, MAGUK p55 family member)
- NF1 (neurofibromin 1)
- RAF1 (Raf-1 proto-oncogene, serine/threonine kinase)
- NDRG1 (N-myc downstream regulated 1)
- HRAS (HRas proto-oncogene, GTPase)
- PI4KA (phosphatidylinositol 4-kinase alpha)
- EGR2 (early growth response 2)
- MAPK3 (mitogen-activated protein kinase 3)
- PRX (periaxin)
- SIRT2 (sirtuin 2)
- SKI (SKI proto-oncogene)
- SOD1 (superoxide dismutase 1)
- MAP2K1 (mitogen-activated protein kinase kinase 1)
- NCMAP (non-compact myelin associated protein)
- ERBB3 (erb-b2 receptor tyrosine kinase 3)
- DAG1 (dystroglycan 1)

Exact source: GO:0014037
